Organism: Homo sapiens
Source: miEAA, GO Annotations indirect mature

microRNAs (173):
hsa-miR-103a-3p, hsa-miR-107, hsa-miR-10b-5p, hsa-miR-1207-5p, hsa-miR-122-3p, hsa-miR-122-5p, hsa-miR-1224-3p, hsa-miR-1228-3p, hsa-miR-124-3p, hsa-miR-1245a, hsa-miR-125a-3p, hsa-miR-1271-3p, hsa-miR-1273h-5p, hsa-miR-128-3p, hsa-miR-1297, hsa-miR-1301-5p, hsa-miR-142-3p, hsa-miR-146a-5p, hsa-miR-149-3p, hsa-miR-155-5p, hsa-miR-15a-5p, hsa-miR-16-5p, hsa-miR-17-5p, hsa-miR-181a-5p, hsa-miR-186-5p,
hsa-miR-1909-3p, hsa-miR-1915-3p, hsa-miR-192-5p, hsa-miR-193b-3p, hsa-miR-197-3p, hsa-miR-1976, hsa-miR-20b-5p, hsa-miR-21-5p, hsa-miR-212-3p, hsa-miR-212-5p, hsa-miR-214-5p, hsa-miR-215-5p, hsa-miR-219a-1-3p, hsa-miR-221-3p, hsa-miR-23b-3p, hsa-miR-24-3p, hsa-miR-25-3p, hsa-miR-26a-5p, hsa-miR-26b-5p, hsa-miR-30b-3p, hsa-miR-3149, hsa-miR-3157-5p, hsa-miR-3160-3p, hsa-miR-3174, hsa-miR-3190-5p,
hsa-miR-3192-5p, hsa-miR-32-5p, hsa-miR-328-3p, hsa-miR-335-5p, hsa-miR-34a-5p, hsa-miR-363-3p, hsa-miR-367-3p, hsa-miR-3672, hsa-miR-3675-3p, hsa-miR-3685, hsa-miR-3689a-3p, hsa-miR-3689b-3p, hsa-miR-3689c, hsa-miR-3689d, hsa-miR-371a-5p, hsa-miR-371b-5p, hsa-miR-372-5p, hsa-miR-373-5p, hsa-miR-377-5p, hsa-miR-378a-5p, hsa-miR-384, hsa-miR-3925-3p, hsa-miR-3926, hsa-miR-3934-5p, hsa-miR-4267,
hsa-miR-4279, hsa-miR-4294, hsa-miR-4307, hsa-miR-4321, hsa-miR-4325, hsa-miR-4454, hsa-miR-4465, hsa-miR-4487, hsa-miR-4537, hsa-miR-455-3p, hsa-miR-4676-5p, hsa-miR-4684-5p, hsa-miR-4691-3p, hsa-miR-4710, hsa-miR-4712-5p, hsa-miR-4722-3p, hsa-miR-4726-3p, hsa-miR-4728-5p, hsa-miR-4735-5p, hsa-miR-4763-3p, hsa-miR-4775, hsa-miR-4786-5p, hsa-miR-483-3p, hsa-miR-484, hsa-miR-490-3p,
hsa-miR-493-3p, hsa-miR-498-5p, hsa-miR-508-5p, hsa-miR-513c-5p, hsa-miR-514b-5p, hsa-miR-526b-5p, hsa-miR-548s, hsa-miR-550a-3-5p, hsa-miR-550a-5p, hsa-miR-5571-3p, hsa-miR-558, hsa-miR-564, hsa-miR-5690, hsa-miR-571, hsa-miR-575, hsa-miR-578, hsa-miR-590-3p, hsa-miR-6073, hsa-miR-6086, hsa-miR-616-5p, hsa-miR-6499-3p, hsa-miR-6502-5p, hsa-miR-6514-3p, hsa-miR-6516-5p, hsa-miR-6722-3p,
hsa-miR-6727-3p, hsa-miR-6746-5p, hsa-miR-6747-3p, hsa-miR-6764-5p, hsa-miR-6767-3p, hsa-miR-6771-3p, hsa-miR-6771-5p, hsa-miR-6779-5p, hsa-miR-6780a-5p, hsa-miR-6785-5p, hsa-miR-6790-3p, hsa-miR-6799-5p, hsa-miR-6808-5p, hsa-miR-6811-3p, hsa-miR-6813-3p, hsa-miR-6819-3p, hsa-miR-6821-3p, hsa-miR-6840-3p, hsa-miR-6847-3p, hsa-miR-6849-3p, hsa-miR-6851-5p, hsa-miR-6858-3p, hsa-miR-6864-3p, hsa-miR-6872-3p, hsa-miR-6877-3p,
hsa-miR-6883-5p, hsa-miR-6893-5p, hsa-miR-7106-5p, hsa-miR-764, hsa-miR-766-3p, hsa-miR-769-5p, hsa-miR-770-5p, hsa-miR-7703, hsa-miR-7847-3p, hsa-miR-7851-3p, hsa-miR-7854-3p, hsa-miR-7855-5p, hsa-miR-7975, hsa-miR-7977, hsa-miR-874-5p, hsa-miR-891a-3p, hsa-miR-921, hsa-miR-92a-1-5p, hsa-miR-92a-3p, hsa-miR-92b-3p, hsa-miR-940, hsa-miR-96-5p, hsa-miR-99b-3p

microRNA set: lateral element (GO:0000800)
